Organism: Homo sapiens
Source: GenCC gene-disease validity submissions

Genes (1):
- LBX1 (ladybird homeobox 1): moderate (autosomal recessive, PanelApp Australia) PMID:30487221

Disease: central hypoventilation syndrome, congenital, 3
Identifier: MONDO:0030539
